Organism: Homo sapiens
Source: TFLink, small- and large-scale evidence (part 1 of 2)

Targets (4157):
AACS, AAK1, AARS1, AATF, ABCA2, ABCA3, ABCA7, ABCB9, ABCC1, ABCC3, ABCD4, ABCE1, ABCF3, ABHD15, ABHD16A, ABHD3, ABHD6, ABI1, ABL2, ABR, ABRACL, ABTB1, ACAA1, ACAA2, ACACA,
ACADM, ACADVL, ACAN, ACAP2, ACAP3, ACAT2, ACE, ACO2, ACOT7, ACSF2, ACSF3, ACSL1, ACSL3, ACTB, ACTG1, ACTMAP, ACTN1, ACTN3, ACTR1B, ACTR2, ACTR3, ACTR3C, ACVR1, ACVR2A, ACVR2B,
ACVRL1, ACYP2, ADAD2, ADAP1, ADAP2, ADAR, ADARB1, ADARB2, ADAT1, ADCK2, ADCK5, ADCY6, ADCY7, ADD2, ADD3, ADGRF3, ADGRG3, ADH5, ADIPOR2, ADNP, ADNP2, ADO, ADPRM, ADRA1A, ADSL,
ADSS1, ADTRP, AEBP2, AFF1, AFG2A, AFMID, AGA, AGAP3, AGBL5, AGER, AGFG2, AGO2, AGO3, AGPAT3, AGPAT4, AGPAT5, AGPS, AGT, AHCTF1, AHCY, AHNAK2, AHSA1, AHSA2P, AIFM1, AIP,
AIRE, AIRIM, AKAP1, AKAP10, AKAP12, AKAP8, AKAP9, AKIRIN2, AKT1, AKT1S1, AKT2, ALAS1, ALDH1A2, ALDH2, ALDH3B1, ALDH9A1, ALDOA, ALG11, ALG13, ALG2, ALG5, ALG8, ALKBH6, ALKBH7, AMBRA1,
AMFR, AMH, AMMECR1, AMPD2, AMPD3, AMZ2, ANAPC10, ANAPC11, ANGEL2, ANGPTL4, ANK1, ANKFY1, ANKIB1, ANKLE2, ANKMY1, ANKMY2, ANKRA2, ANKRD11, ANKRD13B, ANKRD13C-DT, ANKRD2, ANKRD28, ANKRD31, ANKRD36, ANKRD36B,
ANKRD36C, ANKRD42, ANKRD45, ANKRD49, ANKRD52, ANKRD54, ANKS3, ANO5, ANP32A, ANP32B, ANP32E, ANPEP, ANXA11, ANXA2, ANXA4, ANXA5, AOC1, AOPEP, AP1AR, AP1B1, AP1G1, AP1G2, AP2A1, AP2A2, AP2B1,
AP3B2, AP3D1, AP3S2, AP4E1, AP4M1, APBA3, APBB3, APC, APH1B, APIP, APLP2, APOA5, APOBEC3H, APOLD1, APPBP2, APPL2, APTX, AQP4, AQR, ARB2A, AREG, ARF1, ARF3, ARFGAP1, ARFGAP2,
ARFIP2, ARG2, ARGLU1, ARHGAP22, ARHGAP25, ARHGAP27, ARHGAP31, ARHGAP33, ARHGAP4, ARHGAP40, ARHGDIA, ARHGEF1, ARHGEF10, ARHGEF15, ARHGEF2, ARHGEF37, ARHGEF40, ARID1A, ARID1B, ARID3A, ARID5A, ARIH1, ARIH2, ARIH2OS, ARL1,
ARL10, ARL14EP, ARL2, ARL2-SNX15, ARL6IP1, ARL6IP4, ARL8A, ARMC5, ARMC6, ARMC8, ARMCX4, ARMH4, ARPC1B, ARPC3, ARPC4, ARPC4-TTLL3, ARPC5L, ARRDC3, ARSK, ARX, ASAP3, ASB13, ASB3, ASCL3, ASF1B,
ASGR1, ASH2L, ASMTL, ASNS, ASTE1, ASTN1, ASXL1, ATAD2, ATAD3A, ATAT1, ATCAY, ATE1, ATF1, ATF2, ATF4, ATF5, ATF6, ATF7, ATF7-NPFF, ATG101, ATG13, ATG4B, ATG7, ATL2, ATN1,
ATOX1, ATP11A, ATP11B, ATP13A1, ATP13A2, ATP1A1, ATP1B1, ATP1B3, ATP1B4, ATP2A1, ATP2A2, ATP2A3, ATP2B1, ATP2C1, ATP2C2, ATP5F1A, ATP5F1B, ATP5F1D, ATP5MC1, ATP5ME, ATP5PB, ATP5PO, ATP6V0C, ATP6V0D2, ATP6V1B2,
ATP6V1E2, ATP6V1G2, ATP7B, ATP8A1, ATPSCKMT, ATRAID, ATXN2, ATXN2L, ATXN7, ATXN7L2, ATXN7L3B, AUNIP, AUP1, AURKAIP1, AURKC, AUTS2, AVPR2, AZGP1, AZI2, AZIN1, AZIN2, B2M, B3GALNT2, B3GALT4, B3GALT6,
B3GNT5, B4GALNT3, B4GALT1, B4GALT7, BACH1, BAD, BAG6, BAHCC1, BAHD1, BANP, BAP1, BARX1, BASP1, BATF2, BAZ1A, BAZ2B, BBS9, BCAN, BCAP29, BCAP31, BCAS1, BCKDK, BCL10, BCL2L11, BCL2L12,
BCL2L2, BCL3, BCL6, BCL7B, BCL9, BCLAF1, BCS1L, BEND5, BEND6, BEST1, BET1L, BFSP2, BGLAP, BICD2, BICDL1, BICRA, BID, BIN2, BIN3, BIRC3, BKGD, BLCAP, BLMH, BLVRB, BMERB1,
BMP1, BNIP3, BOD1, BOD1L1, BOLA1, BOLA3, BOLL, BOP1, BORCS7, BORCS7-ASMT, BORCS8, BPHL, BPI, BPIFB1, BPTF, BRAP, BRAT1, BRCA1, BRD1, BRD2, BRD3, BRD9, BRIX1, BROX, BRPF1,
BRPF3, BRSK1, BSCL2, BSG, BSN, BST2, BTBD19, BTF3, BTF3L4, BTNL9, BUB1, BUB3, BUD31, BZW1, BZW2, C11orf21, C11orf96, C12orf57, C12orf60, C13orf46, C16orf95, C17orf58, C17orf75, C18orf54, C19orf12,
C19orf25, C19orf47, C19orf48P, C19orf81, C1D, C1orf174, C1orf198, C1orf210, C1orf35, C1orf50, C1orf94, C1QBP, C1QTNF1, C1QTNF3, C2, C21orf91, C22orf46P, C2CD2, C2CD5, C3orf38, C3orf52, C4orf33, C5AR1, C5orf22, C5orf24,
C6orf120, C6orf62, C8orf33, C8orf44, C8orf76, C8orf88, C9orf43, C9orf78, CA11, CAAP1, CACNB1, CACNB3, CACNG3, CAGE1, CALCOCO1, CALCOCO2, CALM1, CALM2, CALM3, CALML3, CALR, CAMK1, CAMKMT, CAMTA1, CAMTA2,
CANX, CAP1, CAPN10, CAPN11, CAPN12, CAPN15, CAPN2, CAPNS1, CAPRIN1, CARD11, CARD14, CARD8, CARHSP1, CARINH, CARM1, CARMIL2, CARS2, CASP2, CASP8, CASZ1, CATSPER4, CATSPERD, CBFA2T3, CBFB, CBLL1,
CBLN1, CBX3, CBX5, CBX6, CBX7, CC2D1B, CCAR1, CCDC112, CCDC125, CCDC127, CCDC137, CCDC138, CCDC140, CCDC159, CCDC18, CCDC180, CCDC181, CCDC190, CCDC39, CCDC47, CCDC57, CCDC59, CCDC60, CCDC61, CCDC69,
CCDC7, CCDC74B, CCDC77, CCDC78, CCDC88A, CCDC88C, CCDC97, CCHCR1, CCL17, CCM2, CCN1, CCNB2, CCNC, CCNE1, CCNE2, CCNG1, CCNG2, CCNL1, CCNL2, CCNO, CCNY, CCR3, CCR9, CCT2, CCT3,
CCT4, CCT5, CCT8, CD1E, CD248, CD300A, CD33, CD55, CD68, CD9, CD99L2, CDC123, CDC20, CDC26, CDC37, CDC42, CDC42BPA, CDC42BPB, CDC42BPG, CDC42EP4, CDC42SE1, CDC42SE2, CDC45, CDC73, CDCA2,
CDCA5, CDH1, CDH23, CDHR2, CDHR3, CDIP1, CDK1, CDK11B, CDK12, CDK16, CDK17, CDK18, CDK2, CDK2AP1, CDK4, CDK5, CDK5R1, CDK5RAP3, CDK9, CDKAL1, CDKL1, CDKN2AIP, CDKN2C, CDKN2D, CDKN3,
CDPF1, CDR2, CDT1, CDX1, CEBPG, CELA3B, CELF1, CELF2, CELF3, CEMIP2, CEMP1, CENATAC, CENPA, CENPC, CENPE, CENPF, CENPL, CENPT, CENPU, CEP104, CEP135, CEP152, CEP164, CEP170B, CEP250,
CEP295NL, CEP44, CEP55, CEP70, CEP78, CEP83, CEP85, CEP89, CEP95, CEPT1, CERCAM, CERS2, CERS4, CETN2, CETP, CFAP144, CFAP210, CFAP251, CFAP298-TCP10L, CFAP410, CFAP45, CFAP46, CFAP53, CFAP57, CFAP74,
CFAP90, CFAP96, CFL1, CFLAR, CGGBP1, CHAC1, CHAD, CHCHD10, CHCHD2, CHCHD7, CHCT1, CHD1L, CHD3, CHD4, CHD9, CHDH, CHEK1, CHERP, CHFR, CHIC2, CHKA, CHML, CHMP3, CHMP4A, CHMP7,
CHN2, CHPF2, CHPT1, CHRNB2, CHTF8, CHURC1, CHURC1-FNTB, CIC, CIDEB, CIITA, CIMAP3, CIPC, CIRBP, CKAP2L, CKLF, CKLF-CMTM1, CKS2, CLASP1, CLASP2, CLCN2, CLCN6, CLDN15, CLDN9, CLIC1, CLIP2,
CLK1, CLK3, CLK4, CLN6, CLN8, CLNS1A, CLOCK, CLPP, CLPS, CLPSL2, CLPTM1, CLSTN3, CLTA, CLTCL1, CLUH, CMIP, CMPK1, CMTM5, CMTM7, CNBD2, CNGA1, CNIH3, CNN2, CNOT2, CNOT3,
CNOT4, CNOT6L, CNOT8, CNOT9, CNST, CNTNAP2, CNTRL, CNTROB, COA3, COA5, COA7, COASY, COG2, COG4, COIL, COL16A1, COL1A1, COL25A1, COL6A1, COL7A1, COLGALT1, COMMD1, COMMD10, COMMD3, COMMD3-BMI1,
COMMD4, COMT, COP1, COPA, COPB2, COPE, COPS3, COPS5, COPS7B, COPZ1, COQ10A, COQ10B, COQ4, COQ6, COQ8A, COQ8B, CORO1A, CORO7, COTL1, COX19, COX20, COX4I1, COX4I2, COX5A, COX5B,
COX6B1, COX6C, COX7A2L, COX7C, CPA5, CPAMD8, CPEB3, CPED1, CPLX1, CPNE5, CPNE7, CPNE8, CPQ, CPSF1, CPSF3, CPSF7, CPT1B, CPT1C, CR1L, CRACR2A, CRACR2B, CRADD, CRAMP1, CRAT, CREB3L4,
CREBBP, CREBL2, CREBRF, CRELD1, CRHBP, CROCC, CROT, CRPPA, CRTC2, CRY2, CRYBG2, CRYGN, CRYZ, CRYZL1, CS, CSAD, CSAG1, CSF3R, CSMD2, CSNK1A1, CSNK2A1, CSPP1, CSRNP2, CSRP2, CST3,
CT45A1, CTBP1, CTBP2, CTC1, CTCFL, CTDNEP1, CTDSP1, CTDSPL, CTDSPL2, CTH, CTIF, CTNNAL1, CTNNB1, CTNND1, CTPS1, CTRC, CTSB, CTSC, CTSW, CTSZ, CTTN, CUEDC1, CUL1, CUL2, CUL4B,
CUL5, CUL9, CUX1, CWC22, CX3CR1, CXCL12, CXXC1, CXXC5, CYB561, CYBC1, CYP26C1, CYP2S1, CYREN, CYRIB, CYSRT1, CYTH2, CZIB, D2HGDH, DAB2IP, DAP3, DARS2, DAW1, DAZAP1, DAZAP2, DBP,
DBX1, DCAF11, DCAF12, DCAF13, DCAF16, DCAF17, DCAF8, DCAKD, DCDC2, DCTD, DCTN2, DCTN5, DCUN1D5, DDAH2, DDB1, DDB2, DDHD1, DDIAS, DDIT4, DDOST, DDR1, DDX17, DDX18, DDX19B, DDX21,
DDX31, DDX39B, DDX42, DDX49, DDX5, DDX50, DDX56, DDX59, DDX60L, DEAF1, DEDD, DEDD2, DEF6, DEF8, DELE1, DENND1A, DENND1C, DENND2A, DENND2B, DENND4B, DENR, DEPDC4, DEPDC7, DEPP1, DERL1,
DERL2, DERPC, DESI2, DEXI, DFFA, DGAT1, DGCR2, DGCR8, DGKD, DGKH, DGKZ, DHCR7, DHFR, DHPS, DHRS3, DHX15, DHX29, DHX37, DHX38, DHX40, DHX58, DHX9, DIDO1, DIP2A, DIP2C,
DIPK2A, DIS3L2, DISC1, DKKL1, DLEU1, DLG4, DLG5, DLGAP4, DLK1, DLX3, DLX4, DMAC2L, DMGDH, DMTN, DMWD, DMXL1, DNAAF19, DNAH17, DNAI1, DNAI2, DNAJA1, DNAJA3, DNAJB1, DNAJB12, DNAJB13,
DNAJB14, DNAJB4, DNAJB9, DNAJC17, DNAJC27, DNAJC28, DNAJC3, DNAJC5, DNAJC7, DNASE1L2, DNHD1, DNM1, DNMT1, DNPEP, DOC2A, DOCK3, DOCK6, DOCK8, DOCK9, DOK4, DPF1, DPH1, DPH3, DPH7, DPP6,
DPP8, DPP9, DPY19L1, DPY19L4, DRAM2, DRAXIN, DRC8, DRC9, DRG2, DROSHA, DSE, DSN1, DST, DTL, DTX3L, DTYMK, DUOX1, DUS1L, DUS3L, DUSP1, DUSP13B, DUSP14, DUSP15, DUSP28, DUSP29,
DUSP3, DUSP4, DUT, DVL2, DVL3, DYNC1H1, DYNLRB1, DYNLT2B, DYNLT4, DYRK1A, DYSF, DZIP1, DZIP3, E2F3, E2F4, E2F8, EAF2, EAPP, EBAG9, EBNA1BP2, ECD, ECHDC2, ECI1, ECI2, ECT2L,
EDARADD, EDC3, EDC4, EDEM1, EDF1, EEA1, EED, EEF1A1, EEF1AKMT2, EEF1AKMT3, EEF1E1, EEF1G, EEF2, EEF2K, EFCAB7, EFCAB8, EFCC1, EFEMP2, EFHD2, EFNA3, EFTUD2, EGFL7, EGFL8, EGLN3, EGR3,
EHBP1L1, EHD2, EHHADH, EHMT1, EIF1, EIF1B, EIF2A, EIF2AK1, EIF2AK4, EIF2B4, EIF2B5, EIF2D, EIF3B, EIF3I, EIF3L, EIF3M, EIF4A1, EIF4EBP2, EIF4G1, EIF4G2, EIF4H, EIF5, EIPR1, ELAC2, ELAPOR1,
ELAVL1, ELMOD2, ELOA, ELP5, ELP6, EMC4, EMC7, EMC8, EMD, EMID1, EML2, EML6, ENDOV, ENG, ENO3, ENOPH1, ENOSF1, ENTPD5, EOLA2, EP300, EP400, EPB41L5, EPC1, EPG5, EPHA1,
EPHB4, EPHX2, EPM2A, EPN1, EPRS1, EPS15L1, EPS8, ERAP1, ERBB2, ERBB3, ERBIN, ERC1, ERCC1, ERCC2, ERCC6, ERCC6L2, ERGIC1, ERGIC2, ERGIC3, ERI2, ERMAP, ERN1, ERO1B, ESAM, ESD,
ESPN, ESRRA, ETAA1, ETF1, ETFA, ETS2, ETV2, ETV4, ETV5, EVI5, EWSR1, EXD1, EXD3, EXO1, EXOC4, EXOC7, EXOC8, EXOSC7, EXOSC8, EXOSC9, EYA1, EYA3, EZH2, F12, F5,
FAABTP, FAAP100, FAAP20, FABP3, FADS1, FADS3, FADS6, FAF1, FAH, FAM117A, FAM131A, FAM149B1, FAM161B, FAM168B, FAM171A1, FAM174B, FAM177A1, FAM178B, FAM184A, FAM187A, FAM193B, FAM204A, FAM209A, FAM20B, FAM228B,
FAM229B, FAM234A, FAM53A, FAM89A, FANCA, FANCC, FANCL, FASN, FASTK, FASTKD3, FASTKD4, FBF1, FBLIM1, FBLN1, FBN2, FBRS, FBRSL1, FBXL13, FBXL17, FBXL19, FBXL3, FBXL8, FBXO11, FBXO22, FBXO30,
FBXO34, FBXO45, FBXO8, FBXW8, FCHO1, FCRL1, FCSK, FDFT1, FDPS, FDXR, FECH, FFAR1, FGD5, FGF11, FGF21, FGFR4, FGFRL1, FH, FHIP2B, FHOD3, FICD, FIGNL1, FILIP1L, FIP1L1, FITM1,
FKBP2, FKBP7, FKRP, FLCN, FLII, FLNA, FLOT1, FLT3LG, FLVCR2, FMC1, FMNL3, FNBP4, FNDC3A, FNDC3B, FOLH1, FOS, FOXD1, FOXM1, FOXO3, FOXP1, FOXRED1, FRA10AC1, FRMD4A, FRMD6, FSAF1,
FSCN2, FSD1, FST, FSTL3, FTH1, FTL, FTSJ3, FUBP3, FUNDC1, FURIN, FUS, FXR1, FXYD3, FYTTD1, FZD2, FZD4, FZD9, G0S2, G2E3, G3BP2, G6PC3, GAB2, GABARAP, GABBR1, GADD45B,
GAK, GAL, GALK2, GALM, GALNS, GALNT1, GALNT10, GALNT12, GALNT2, GALNT6, GALNT7, GAPDHS, GAPVD1, GAREM1, GARRE1, GAS2, GAS2L1, GATAD2A, GBGT1, GCA, GCLM, GCSAML, GDE1, GDF15, GDF2,
GDI2, GDPD2, GDPD3, GEMIN4, GEMIN5, GEMIN6, GEN1, GET1, GET4, GFAP, GFI1B, GFOD2, GFUS, GGA1, GGA2, GGCX, GGH, GGNBP2, GHRHR, GID8, GINS3, GIPC2, GIT1, GIT2, GJC1,
GK, GLB1, GLI1, GLMN, GLMP, GLS, GLYR1, GMFG, GML, GMNN, GMPPA, GNA12, GNA13, GNA15, GNAS, GNG2, GNL1, GNPTAB, GNPTG, GOLGA3, GOLGA8B, GON4L, GOPC, GOSR1, GOSR2,
GPAT3, GPBP1L1, GPD2, GPHRA, GPN3, GPR137, GPR3, GPR61, GPR63, GPR85, GPRC5B, GPRC5C, GPS1, GPSM3, GPX3, GRAMD2A, GRB10, GRB2, GRHL3, GRIK5, GRIN2C, GRIPAP1, GRM3, GRM4, GRPEL2,
GSAP, GSE1, GSK3B, GSR, GSS, GSTK1, GSTM2, GSTO1, GSTO2, GSTZ1, GTF2B, GTF2H4, GTF2I, GTF3C1, GTF3C4, GTF3C6, GTPBP1, GTPBP10, GTPBP2, GUCY1A2, GUK1, GULP1, GUSB, GVQW3, GYPC,
H2AC11, H2AC20, H2AC25, H2AC4, H2AC6, H2AC7, H2AZ1, H2BC12, H2BC17, H2BC21, H2BC26, H2BC4, H2BC9, H2BW1, H3-3A, H3C1, H4C1, HACD3, HACL2, HADHA, HADHB, HARBI1, HARS1, HARS2, HAUS1,
HAUS4, HAX1, HBP1, HCN3, HDAC2, HDC, HDDC2, HDGFL1, HDGFL2, HDHD2, HDIP1, HDLBP, HEBP2, HECTD1, HELZ, HELZ2, HERC1, HERC3, HERC4, HERPUD1, HES2, HEXA, HEXB, HEXIM2, HEY1,
HHEX, HIF1A, HIGD2A, HIGD2B, HIKESHI, HINT2, HIP1, HIP1R, HIPK2, HIPK4, HIRIP3, HIVEP1, HJURP, HJV, HLA-A, HLA-DMA, HLA-DOA, HLA-DPA1, HM13, HMBOX1, HMCES, HMG20A, HMG20B, HMGA1, HMGB2,
HMGCS1, HMGN2, HMOX2, HMX2, HNF1B, HNRNPA1, HNRNPA2B1, HNRNPDL, HNRNPH1, HNRNPH3, HNRNPL, HNRNPM, HNRNPR, HNRNPUL2, HNRNPUL2-BSCL2, HOMEZ, HORMAD1, HOXA2, HOXA7, HOXB2, HOXB3, HOXC10, HOXC9, HOXD3, HOXD4,
HP1BP3, HPCA, HPCAL1, HPD, HR, HRC, HS2ST1, HSD17B6, HSDL2, HSF1, HSP90AA1, HSP90B1, HSPA4, HSPA5, HSPA6, HSPA8, HSPA9, HSPBP1, HSPE1, HSPG2, HTD2, HTR5A, HTRA2, HTT, HYAL2,
HYAL3, HYOU1, IARS1, IBA57, ICAM3, ICE1, ICE2, ID1, ID2, IDE, IDI1, IDNK, IER2, IFFO2, IFI27L1, IFITM1, IFITM2, IFNAR2, IFT122, IFT140, IFT172, IFT38, IFT46, IFT74, IFT80,
IGBP1, IGF2BP1, IGF2BP2, IGF2R, IGLJ3, IGLV1-47, IGLV2-11, IGLV3-10, IGLV3-32, IGLV4-60, IGLV4-69, IK, IKBKB, IL10RA, IL11, IL17B, IL17RB, IL17RC, IL17RE, IL1R2, IL4I1, IL4R, IL5, IL6ST, ILF2,
ILK, IMMP2L, IMMT, IMPA2, IMPDH2, ING1, ING2, ING3, INHA, INHBE, INO80, INO80B, INO80C, INO80E, INPP5D, INPP5F, INPP5J, INPPL1, INS, INS-IGF2, INSL3, INSL6, INTS10, INTS11, INTS7,
INTS9, INVS, IPO11, IPO8, IPPK, IQCB1, IQCE, IRAK1, IRF2BP2, IRF3, IRF6, IRF9, ISCA1, ISCA2, ISG20, ISG20L2, ISOC2, IST1, ISY1, ITGA2B, ITGA3, ITGAD, ITGB1, ITGB1BP1, ITGB3BP,
ITGB5, ITGB7, ITIH1, ITPA, ITPR3, ITPRIPL1, JADE2, JARID2, JKAMP, JMJD6, JMJD7, JRK, JSRP1, JUN, JUNB, JUND, KANK2, KANSL1, KANSL1L, KANSL2, KAT6A, KAT7, KATNAL1, KATNB1, KAZN,
KBTBD2, KBTBD3, KCMF1, KCNAB2, KCNC2, KCND2, KCND3, KCNH4, KCNIP1, KCNJ6, KCNK17, KCNK2, KCNMA1, KCNQ1, KCNQ5, KCNS2, KCTD10, KCTD11, KCTD7, KCTD9, KDELR2, KDM2A, KDM3B, KDM4B, KDM5A,
KDM5B, KDM5C, KDM8, KEAP1, KGD4, KHDC4, KHDRBS3, KHK, KIAA0930, KIF11, KIF13A, KIF14, KIF20B, KIF21B, KIF22, KIF27, KIF2C, KIF3C, KIF6, KIFC1, KIFC3, KIN, KLC3, KLF16, KLF6,
KLHDC1, KLHDC10, KLHDC2, KLHDC3, KLHDC4, KLHDC8A, KLHL10, KLHL12, KLHL7, KLHL8, KLK3, KMT2C, KMT2D, KMT2E, KMT5A, KMT5B, KPNA2, KPNA4, KRABD3, KRABD5, KRCC1, KRI1, KRIT1, KRT13, KRT16,
KRT18, KRT20, KRT5, KRT85, KRT9, KRTAP10-6, KRTAP5-11, KRTDAP, KTN1, KYAT3, L1CAM, L2HGDH, L3HYPDH, L3MBTL1, L3MBTL3, LAMA3, LAMA5, LAMB2, LAMB3, LAMC3, LAMP1, LAMP3, LAMTOR2, LAMTOR5, LANCL2,
LARP1, LARP1B, LASP1, LCLAT1, LCNL1, LCOR, LCORL, LDB1, LDHAL6A, LDHB, LDLRAP1, LEKR1, LEMD1, LEPR, LEPROT, LEPROTL1, LETMD1, LGALS3, LGALS4, LGALS7, LHPP, LIAS, LIFR, LIMK2, LIN7C,
LINC03040, LITAF, LLGL2, LMAN2L, LMBR1, LMBR1L, LMF1, LMNB2, LMNTD2, LMO2, LMO4, LNP1, LONP2, LOX, LOXL2, LOXL3, LPXN, LRIG3, LRP1, LRP5L, LRPAP1, LRR1, LRRC14, LRRC27, LRRC3,
LRRC3B, LRRC61, LRRC8B, LRRC8C, LRRK1, LRSAM1, LSM1, LSM14A, LSM3, LSM5, LTAP1, LTBP2, LTBP4, LTBR, LUC7L, LUC7L2, LYPD3, LYPLA2, LYPLAL1, LYRM9, LYSMD4, LZIC, MACF1, MAD1L1, MAD2L1BP,
MADCAM1, MADD, MAEL, MAG, MAGEC1, MAGEC3, MAGED2, MAGI2, MAGOH, MAIP1, MAK16, MAMDC4, MAML1, MAN1B1, MAN2A2, MAN2C1, MAOA, MAP1B, MAP2K2, MAP2K7, MAP3K11, MAP3K13, MAP3K6, MAP3K8, MAP4K3,
MAP7D1, MAPK1, MAPK14, MAPK1IP1L, MAPKAPK2, MAPKAPK5, MAPKBP1, MAPRE2, MARCHF3, MARCHF6, MARCO, MARK2, MARK3, MARK4, MARS1, MAST4, MASTL, MAT2A, MATN3, MATN4, MATR3, MAZ, MBD3L1, MBD5, MBD6,
MBNL1, MBOAT1, MBOAT2, MBTD1, MBTPS1, MCC, MCEE, MCEMP1, MCL1, MCM2, MCM3AP, MCM4, MCM5, MCM7, MCM9, MCMBP, MCPH1, MCTS1, MCUR1, MDC1, MDH2, MDM2, MDM4, MEAF6, MECOM,
MECR, MED13, MED14, MED15, MED17, MED18, MED19, MED22, MED24, MED29, MED9, MEF2B, MEF2C, MEGF11, MEGF6, MEGF8, MEIS1, MEIS2, MEIS3, MELTF, MEPCE, METTL1, METTL22, METTL23, METTL24,
METTL25, METTL25B, METTL5, METTL8, MEX3B, MEX3C, MFF, MFN2, MGAT1, MGAT2, MGAT5B, MGME1, MGRN1, MIB1, MICAL2, MICALL1, MICALL2, MICB, MICU1, MID1, MID1IP1, MIDEAS, MIDN, MIEN1, MIF,
MIGA2, MINDY1, MINK1, MIS12, MKI67, MKNK2, MKRN3, MLF2, MLKL, MLLT1, MLLT6, MLXIPL, MMP11, MMP15, MMRN2, MNAT1, MND1, MOB1A, MOCS3, MON1B, MON2, MORC3, MORF4L1, MORF4L2, MORN3,
MORN5, MOSMO, MOV10, MPC1, MPDU1, MPHOSPH10, MPHOSPH6, MPHOSPH9, MPI, MPIG6B, MPND, MPP2, MPV17, MPZL3, MRE11, MREG, MRGBP, MRNIP, MROH1, MROH5, MROH8, MRPL15, MRPL16, MRPL17, MRPL18,
MRPL19, MRPL20, MRPL24, MRPL27, MRPL32, MRPL36, MRPL38, MRPL48, MRPL52, MRPL9, MRPS18A, MRPS18B, MRPS22, MRPS24, MRPS27, MRPS30, MRPS5, MSH3, MSH4, MSH5, MSI1, MSI2, MSL2, MSMP, MST1,
MT1E, MT1X, MTA1, MTA2, MTCH1, MTCH2, MTERF3, MTHFR, MTHFS, MTIF3, MTMR10, MTMR2, MTMR3, MTO1, MTPAP, MTR, MTREX, MTRF1L, MTRR, MTSS1, MUC1, MUC12, MUC6, MUCL3, MUS81,
MUTYH, MVB12A, MX2, MXD1, MXD3, MXI1, MYBBP1A, MYBPC2, MYD88, MYL11, MYL12B, MYL6B, MYNN, MYO15A, MYO15B, MYO18A, MYO18B, MYO19, MYO1B, MYO1C, MYO1F, MYO6, MYO9A, MYO9B, MYRF

Transcription factor: SRSF3 (serine and arginine rich splicing factor 3)
